Organism: Drosophila melanogaster
Source: FlyEnrichr library GO Biological Process GeneRIF Predicted zscore
Set type: genes predicted for the term from their co-expression with genes already linked to it

Genes (111):
Arf1, ppk28, sw, step, Gp93, Jra, Pi3K92E, l(2)gd1, pnt, Nsun2, Cyfip, Gale, cindr, blanks, Rab6, kst, Pat1, scra, fs(1)Yb, cora, Swip-1, Cog7, Ge-1, Pak3, Hem,
zfh1, pnr, yata, raw, spz, GM130, RhoGAP18B, Akt, CtsL1, yki, Pvf2, Patj, ena, Pngl, ush, Sec6, Apc, Exo84, cpa, Cdc42, Akap200, trr, MAPk-Ak2, C3G, ncd,
scaf, RNaseZ, Cul4, Pvr, AGO2, aop, Eb1, spi, LKRSDH, Hrs, mop, gammaCOP, mst, drk, Opa1, Prosap, Act42A, S1P, Dark, sqh, Rab35, SMC1, SREBP, scf, Mo25,
kuz, Strica, emb, PPO3, CDase, Rip11, Sara, AlaRS, Vps16A, Hipk, Src42A, pigs, robo1, loco, babo, Patronin, Dp1, Vang, Xbp1, Tbce, Stam, egr, Moe, dos, CaBP1,
Ero1L, Uvrag, spg, Myo31DF, CycY, Rala, cpb, CG3251, Manf, SCAR, Madm

Set: Golgi organization (GO:0007030)
